Organism: Homo sapiens
Source: KEA3, STRING library
Content: functional partners from STRING

Associated proteins (907):
LTV1, WDR82, NMD3, TEP1, RPS3A, GAK, EIF6, YTHDC2, BOP1, EXOSC9, DPM1, BBS10, CTU2, RIOK1, CHEK1, HBS1L, RAN, VRK1, ADA, GMPS, PIK3C3, CDC20B, WDR75, CSNK1G2, CMSS1,
DLGAP5, DNAI7, WDFY1, AK8, HGH1, MEF2D, A1BG-AS1, TAF5, EML2, RPL7L1, RBFA, TSR2, RSPH3, RSL24D1, VRK2, POLR1E, WDR77, COQ8A, RPP25, DDX18, REXO1, DHX37, YME1L1, THUMPD1, MRPS12,
PLK2, GNL2, MAPK13, BYSL, CASP10, STIL, WDR4, MAPK4, SEC16A, DIMT1, SLCO4A1, NCAPH, MRPL22, MCM3, VPS26A, CHLSN, IMP4, CSNK1G1, PCM1, PSMA2, HEATR3, NLE1, RPL15, ZCCHC3, TRRAP,
PSMA8, CSNK1D, KIF5B, HSPA4, RAD17, TBL3, RPS2, UBQLNL, XRN1, TSR3, BMS1, KPNA2, PWP1, FARSB, SMC2, CTU1, ZNF638, PES1, HELLS, RPS28, UBB, LAGE3, ASNSD1, SELENOK, TRMT11,
NOL10, HAT1, SMARCC1, MRPS15, POLR1A, IPO4, RPS29, PARN, SRPK2, TRMT6, COQ8B, MRPS11, SLF1, GRAP, CPLX1, WDR12, BRDT, CIP2A, GINS1, DUS1L, DHX29, GPATCH2, SEC61A2, PRMT3, TP63,
CLTA, TRMT61B, CHD1L, NOC4L, RPS18, HSPA14, TP73, RBX1, ASNS, MAK16, EML4, HP1BP3, CSNK2A1, NF1, SRGAP3, EML5, TBCE, FASTKD3, RPS14, EXOSC8, KPNA6, TCEA1, RRP15, RPF1, RPL23A,
NSUN6, CDK11A, TRMT61A, ERAP1, NCAPG, NXF1, SLC25A46, SRGAP2, RACK1, RPL11, NOL6, COP1, EIF4A2, DDX31, SUPT6H, ALG14, ADCK2, LARP7, NAF1, TRMT1L, SHQ1, DNTTIP2, LIG1, DDX1, UCHL5,
RAD1, GIN1, SNRPB2, MRM2, MCM5, NUDT12, EIF3L, DDX27, BUD23, RPL5, PCYT1A, EIF1, KPNA1, TXK, POP1, NUP37, NDUFS4, EIF2AK4, DDX19A, ANAPC11, CRNKL1, TRMT2A, KARS1, UBQLN4, POLR3K,
PRPF31, BRD3, NIP7, PFN2, CDK10, MMADHC, SDAD1, PIK3C2A, TP53RK, HNRNPC, RCL1, G3BP2, DOCK4, FOXM1, RPS9, NOP14, GEMIN7, DCTN6, NEDD8, CSTF3, RPL24, TFB2M, CPSF3, CTDP1, POLR2I,
FTSJ1, SRPK1, MRPS2, A4GNT, PELO, RPL35A, TDRD9, DOHH, RPS26, ERCC6L, DHX8, FBXO28, FN3KRP, SMARCA5, MRM1, NOL11, ABCE1, MRPS27, HAUS1, DHX30, GNB1L, BRD2, EIF5B, RPS25, NOA1,
TXNL4A, DDX10, TRMT10A, IPO8, RTCA, XPO1, IPO7, DDX51, DYRK1A, PIK3C2G, AMMECR1L, PRMT1, METAP1D, PI4KB, TARS1, POLR3B, DHX34, USP36, RPS17, IFT122, TTBK1, POLI, SPC25, DUSP12, UTP20,
FN3K, MYBBP1A, AIMP1, RCHY1, POLR2B, G3BP1, RPP30, ZDBF2, GINS4, CDK20, EIF2S2, UBBP4, EEF1A1, GTF2B, WDR31, EIF5, MTREX, ZNF706, RSRC1, NEK6, MAPDA, NOB1, DDX47, RPS19, OSGEP,
LAMTOR2, ZNG1A, GNL3, EPRS1, NCBP1, RPP14, PHAX, PRMT2, LSG1, UBL7, TXNL4B, CETN3, WDR89, DDX39A, ENDOV, RPLP0, XRN2, WDR18, DIS3, NOM1, UTP15, AAMP, RPL7, ZNF593, DPH5,
RPS12, MRPS35, RPL35, TSR1, DDX6, CDC45, DDX56, CHCT1, CSNK2B, POLR3F, A4GALT, LSM8, TBC1D2B, DDX28, PNO1, ARHGAP12, TXLNG, SPATS2, DHX35, AATF, TAF1C, KRR1, FAAH2, MRPS10, RPS6,
SNU13, BCCIP, SRGAP2C, RPL9, SLC25A33, NOP58, FAM174A, RSL1D1, NSUN7, CTPS1, ZCCHC2, DRG1, HEATR1, ABT1, HSPH1, IFT80, DDX25, GPATCH4, SMARCA1, URB1, PDCD11, NIFK, NSA2, TAF9, ARHGAP27,
UBC, PRKAR2B, DDX17, MED20, WDR38, HECTD1, XPO5, RPUSD4, MAPK1, CEBPZ, MTG1, ASAH2B, RDH14, MTIF2, CFAP44, PSMA3, RTCB, XPO6, UTP6, DDX60L, CSDE1, DNAJC2, PRDM16, RBM19, RPS7,
DQX1, SMC3, EIF3B, PPAN, NSUN4, CDK11B, MAPK11, UBQLN3, CCDC59, FBLL1, DDX20, PLK4, STK3, FAU, ISG20L2, ZCCHC7, GNE, BEND3, EXOSC1, NSUN3, CC2D1A, EML3, DDX5, DHX57, ZCCHC13,
ISG15, APEH, COPB1, SMKR1, UBL4A, RPP21, TTC27, CWC27, EIF2S3, ERMN, CCT2, MED26, CHD1, SSB, IPO5, ZPR1, MAPK12, EXOSC2, PPIP5K2, PDCD2, RANBP6, MRPS7, DHX40, NOP9, MAPK3,
SET, MYSM1, NEMF, PITRM1, EEFSEC, TBL1XR1, CSNK1E, EIF1AX, TELO2, SETD6, FTSJ3, RPSA, GLE1, IL3, SMG6, RPS5, RFC4, RNF7, CHD6, SKIC2, DDX3X, PPWD1, ILKAP, PSMG4, ADCK5,
ITPRID2, RHOBTB3, RRP8, WDR17, NOP53, SNUPN, GRWD1, BRWD3, MRPS31, CSNK2A3, PCYT1B, PA2G4, NOL8, TAF5L, TYMS, LRRC47, ASF1A, LIX1, NAA30, UTP3, SRGAP1, PRP4K, ART3, RPS27L, RBM28,
EXOSC10, DHX32, MYT1, DDX46, CHTF18, RRP7A, RPP40, USP16, WDR46, DCAF13, RPL22L1, NXF5, CHD7, YTHDF2, KRI1, RNF38, LAS1L, DKC1, DDX52, SNW1, WDR20, CHKA, INTS9, RPL19, MACIR,
RFC1, ZNG1F, CDK1, NOC2L, MRPS5, RPS11, NUCLEOLIN, RNF44, DHX9, PRIM2, IFT25, UBL4B, SUGP1, RPS8, NUTF2, POLA1, GPR149, MCM7, KIF15, CDC5L, TPRKB, EWSR1, EBNA1BP2, RPS27A, TYW2,
WDR36, C12orf57, PSMA7, RRP1B, RRS1, LSM14B, NDUFAB1, NGDN, TEX10, SMARCC2, DMWD, RPUSD1, RPS13, WDFY2, GTPBP4, UBE2V2, PARP1, RUVBL1, DHX33, NSUN5, TRUB1, XPOT, LIG4, SRGAP2B, SRP19,
TAFA3, NWD1, EQTN, HASPIN, RPS15, WDR3, RWDD1, LNPEP, RPS4X, TTBK2, NOL12, RPL3, HYDIN, DDX59, SLCO4C1, RPSA2, NOP56, ZNG1C, ZFAND4, DHX16, DHFR, DIRC3, RUVBL2, NSUN2, MYEF2,
ARHGAP9, GPN3, CSNK1G3, RPL30, CSNK1A1L, DNAI4, REXO4, DDX43, DPH1, PDCD2L, RPS20, DDX50, CDC20, KCTD19, SRP54, EIF4G1, WDR37, ANKZF1, TCEANC, RBM5, NWD2, NANS, METTL17, VRK3, ZUP1,
HLTF, TMA7, UTP14A, IMP3, EML1, MDN1, NHP2, CASP7, TRMT10B, WDR43, TFB1M, NEK2, CSNK1A1, NVL, ANLN, CTDNEP1, DBF4, PSMC6, AMMECR1, UTP4, PSMC2, CHD8, METTL27, C8orf33, EMG1,
POLA2, ABCF2, DDX54, DDX19B, CCT8, RPS3, ITPA, LARP4, RPS24, G0S2, KIF2A, CAPRIN1, EIF4A3, ST8SIA4, PUS7L, SMARCB1, RPL4, WDR74, NEDD8-MDP1, RPF2, RPUSD3, URM1, RPS21, ARHGAP15, FZR1,
NCAPD2, POLR3C, DDX42, CCT8L2, RAD23B, MTDH, CSNK2A2, BRWD1, RRP12, DHX36, HNRNPDL, UHRF2, YRDC, SLC25A36, EIF3E, SSNA1, MAPK6, TLK2, RIOK3, EIF3J, UBQLN2, POLR1F, GON7, METAP1, TOR1AIP2,
EIF2B2, RRP1, NOP2, UTP18, MAPK7, SPOUT1, RNPEPL1, PCNA, WDR59, SKIC3, OASL, TRMT2B, PHIP, ALKBH8, PGM3, PAK1IP1, POLR1H, RPAP3, ASPRV1, ZNHIT6, SMTNL1, DNAJC21, SMG1, PSMA5, CTPS2,
SUGT1, CCDC86, ZCCHC17, PRMT7, TRUB2, CNBP, OSGEPL1, LYAR, DDX55, MFAP1, MCM6, POLR1B, ADAT1, UBE2E2, ZZZ3, CDK7, PIK3CA, FCF1, RPH3AL, TLK1, SMC5, METTL18, DDX4, POLR1C, UTP14C,
PSMA1, MPHOSPH10, UTP25, RBM10, NPSR1, FBL, GNL3L, TRMT10C, RARS1, SMARCA4, TERT, WDR33, PDPK1, CASP8, LIG3, DUS4L, SMARCA2, RPL26, TDRD12, RPS10, MRTO4, PIK3C2B, ETF1, RPS15A, PUS7,
PWP2, EIF3A, SRFBP1, PSMG2, AGGF1, SLCO6A1, PRMT5, RANBP1, RPUSD2, EFL1, PIK3R4, CDK12, RRP36, STK24, WDTC1, MAPK14, RANBP2, RCBTB2, NADSYN1, SHB, AEN, UTP11, RPS16, PINX1, NOC3L,
ANAPC10, PIK3CG, ZC3H15, SMC4, GTF2E1, UBE2S, MTERF3, EIF4A1, PLK1, ISG20, BRD4, LLPH, CHD9, RAD23A, BRIX1, DDX39B, UBD, RPL7A, NIM1K, EIF2S1, DHX15, TCEANC2, GBP4, RPP38, EML6,
ZCCHC14, MAPK15, RPS23, NFATC2, TBL2, DDX23, LRPPRC, DPEP3, SPC24, PUM3, SLIRP, UHRF1, VPS35, UBLCP1, UBQLN1, RBM34, ZNG1E, TRIM14, PIK3CD, TBK1, RGMB, PTRH2, GINS2, EYA3, ECM1,
RRN3, TRMT9B, SURF6, DPH2, DDX53, PRMT8, GNL1, RPS27, CCNH, SEC61A1, TBL1X, METAP2, DDX21, RNF4, LIMD2, METTL1, RRP9, SULT1A3, GEMIN2, ERAP2, PLK5, SPTSSA, PLK3, NXT1, MRPS14,
SETD9, ZCCHC9, DDX24, SMARCAD1, DDX60, ADCK1, ZNG1B, DDX49, TCEA2, PCYT2, ADA2, TCEA3, ESF1, MITD1, EIF2A, ELP3, ST8SIA2, CDK13, UTP23, VWA8, LARP1, PIK3CB, PABPC1, PRMT6, MRPL4,
SLX9, DHX38, PSMA6, RAE1, NAT10, PSMD10, ZNF622

Kinase: RIOK2 (RIO kinase 2)
